PMC2241839__F3
Homo sapiens, Harmonizome dataset PFOCR Pathway Figure Associations 2023

Cholesterol biosynthesis pathway (Pathway Figure Optical Character Recognition, )

Study: PMC2241839
Link: https://pfocr.wikipathways.org/figures/PMC2241839__F3.html
Set type: pathway

Genes (22):
ACAT2 C2 C3 DHCR24 DHCR7 EBP FDPS GGPS1 HMGCR HMGCS2 HSD17B7 ID2 MVD MVK NSDHL PMVK PRKAB1 PRKAB2 PRKAG1 SC5D SQLE TM7SF2
